Disease: Ulcerative colitis in remission
Species: Homo sapiens
Database: DisGeNET, all sources
UMLS: C3697010
Class: Disease or Syndrome

Score below 0.1, mostly text-mined (12):
CD68, CRP, GTS, CXCL8, IL10, LBP, STAT3, TNF, SOCS3, CXCR6, IL22, CXCL16
